Organism: Homo sapiens
Source: DisGeNET, all sources
Class: Finding

Score 0.1 to 0.3 (35):
CHAT, COX15, DLAT, ECHS1, NDUFA2, COXFA4, NDUFA9, NDUFA10, NDUFS1, NDUFS2, NDUFS3, NDUFV1, NDUFS4, NDUFS8, NDUFV2, PDHA1, SDHA, SLC16A2, SURF1, PDHX, NDUFA13, TACO1, GLRX5, LIPT1, PDP1,
FOXRED1, NDUFA12, SLC39A8, NDUFAF5, SLC19A3, NDUFAF2, MTFMT, NDUFAF6, NDUFS7, PET100

Disease: Decreased activity of the pyruvate dehydrogenase complex
UMLS: C1839888
